Set: ROSIGLITAZONE
Species: Homo sapiens
Database: Enrichr library DGIdb Drug Targets 2024
Set type: protein targets of a drug or compound
Resource: https://dgidb.org/

Genes (16):
- AGTR2 (angiotensin II receptor type 2)
- CD40LG (CD40 ligand)
- CRH (corticotropin releasing hormone)
- HNF4A (hepatocyte nuclear factor 4 alpha)
- HSD17B10 (hydroxysteroid 17-beta dehydrogenase 10)
- MAP2K3 (mitogen-activated protein kinase kinase 3)
- NFE2L2 (NFE2 like bZIP transcription factor 2)
- NOS1 (nitric oxide synthase 1)
- NPY (neuropeptide Y)
- PIK3CG (phosphatidylinositol-4,5-bisphosphate 3-kinase catalytic subunit gamma)
- PPARG (peroxisome proliferator activated receptor gamma)
- RBP4 (retinol binding protein 4)
- SCD (stearoyl-CoA desaturase)
- SLC2A1 (solute carrier family 2 member 1)
- SLCO2B1 (solute carrier organic anion transporter family member 2B1)
- TG (thyroglobulin)
